osteogenesis imperfecta type 7
Xenopus tropicalis, Alliance of Genome Resources disease annotations

An osteogenesis imperfecta that has material basis in mutation in the CRTAP gene on chromosome 3p22.

Identifier: DOID:0110337
Synonyms: OI2B; OI7; OI, Type VII; Osteogenesis imperfecta, perinatal lethal, autosomal recessive; osteogenesis imperfecta, type 2B; osteogenesis imperfecta, type IIB
Parent terms: is a autosomal recessive disease; is a osteogenesis imperfecta
Evidence codes: IEA electronic annotation

Associated genes (1):
- crtap (cartilage associated protein): implicated via orthology, IEA based on CRTAP (Hsa), Crtap (Mmu)
